Transcription factor: FOXF2 (forkhead box F2)
Species: Homo sapiens
Database: ChEA3 tissue library, adipose
Content: genes co-expressed with the factor in samples of this tissue

Co-expressed genes (300):
RP5-877J2.1, THAP12P2, RP11-424C20.2, FSD1, GDPD1, AC006116.27, MRPS21P1, PPP1R26P4, AC004158.1, RP11-325P15.1, DNAL4, UBQLNL, XK, FAM86C2P, MTATP6P2, DCDC2, XKR8, SLC67A1-AS, RP11-315D16.2, PCDHGB2, CABP4, VSIG2, NAA80, NRF1, PARD6G,
CTC-281F24.3, TMEM213, HPSE, TUBD1, DUSP11, PLPPR2, UBIAD1, OAZ3, SNAI3, STUM, LYSMD3, TIGD2, LA16C-431H6.6, DOK5, SLC38A6, PATZ1, CH17-64J14.4, WDR76, CTD-2265D6.2, METTL6, LNX2, CARD19, FBXW11, HRK, INAFM1,
RP11-488C13.1, SRBD1, LAGE3, CRPPA, DELEC1, PIGM, NOM1, PDGFC, FAUP1, PIGA, ZNF641, KDM4A, ATF1, ZSCAN2, CSTF1, MRPL48, ABCA13, RCHY1, ZSCAN29, GALNS, BACH2, POGLUT1, SLC24A1, AKAP19, CTD-3088G3.8,
H2BC26, TNNT1, RP11-705C15.2, RP11-449H3.3, ITGA8, STAG3L2, GPBAR1, DHX33, ZFP91-CNTF, HEXIM1, ZNF510, NOP10, CEP85L, GGH, SETP5, ARHGAP10, NPTXR, XPO6, WDR18, TBC1D22A, B3GNT2, DHODH, PEX13, ZNF428, RAB11A,
REC8, RCCD1, CCDC127, TSTD2, GOLGA2P5, COG2, CH17-385C13.2, CASK, THAP3, RHOG, NFE2L3, CMTM6, PLEKHG1, H3C15, H3C14, NCF1, MMRN1, VENTX, ERBIN, H2BC6, KIF2A, RNF123, GTF3C2, HDAC4, TJAP1,
TSHZ1, SEMA3F, NXPE3, STOX2, ZNF43, Z97634.3, STMP1, ABHD5, LDB1, XAB2, TMEM154, ARFIP1, ZNF528, ZC3H12A, COQ10B, PXK, BCKDHA, CUL9, GDF7, COQ4, HIPK1, NCBP1, MIDEAS, MTERF4, SNCA,
RNF6, ZCCHC2, PCNX3, ZNF778, ACHE, METTL8, AMFR, VGLL4, SCLY, CEP104, ZNF75A, SIRT1, SIK3, PPIP5K1, NKAP, SLC35E1, NSMAF, BRD3, ZKSCAN1, SLC8B1, MCMBP, MICAL1, ZC3HAV1, WASHC5, PARP12,
IPO8, FAM177A1, RBM33, ETV6, ZNF277, GTF2IRD2, TGFB1, SLC43A2, GNG5, ASAP2, MARK3, ATP6V1B2, MAX, CEBPB, NOL9, UBXN11, GPD2, CNOT1, PPP1CA, CUL3, MFN1, SYT17, NEU1, PTPN23, TRAPPC1,
ADCY9, MRE11, ARID2, DOP1A, KMT2B, CDC42, NUBP2, RRM2, TRIP6, C1QTNF7, WDR48, STAMBPL1, UBTF, SCYL2, TMED4, SCAF8, RBM38, NECAB1, LMOD3, NYNRIN, BIN2, EXOC1, RP11-101B14.1, DNAJC15, GNL3,
DDX39B, MAF, ATG2A, ADHFE1, PAPSS1, MRM3P2, ACADL, ZNF322, RPL7P29, ACOT11, SLC11A1, C2CD5, MTCL1P1, GNPTAB, AP000797.2, CAPRIN2, TPSAB1, NRBP1, MXI1, SGSM2, RB1, ACTBP12, HPRT1P3, OR5M3, ATP5MC1P7,
SNRPGP8, CKS1BP5, FLCN, RP11-636N17.1, RPL17, LARP4, ALPL, ALDH7A1, RP11-38G5.3, RNF7P1, PLOD3, UBE2Q2P9, RAB29, DENND10, TBC1D10B, UBE4B, ATP2B1, ZFHX3, CYP4F9P, RPL17P12, RP11-123M21.2, SLC12A6, RP11-753E22.2, SNRPCP10, GBA2,
RP11-342M1.7, AC092570.1, RP11-444B24.2, RP11-219G17.6, PPIL1P1, UBE2K, RP6-191P20.3, RPS26, TRIM13, H2AC19, RP11-967K21.2, RP11-542E6.3, METTL17, FCGR3B, PLXNB1, CD302, GTF2IP1, ICE2P2, AC079753.5, NOCT, IGKV2OR2-1, RP11-159H10.4, RP11-781M16.1, EIF4A1P13, SH3GL1
